# TCF3 18467660 ChIP-ChIP MESCs Mouse

Organism: Mus musculus
Source: Enrichr library ChEA 2022
Set type: target genes near binding peaks of a transcription factor in ChIP experiments
Resource: https://maayanlab.cloud/chea3/

Genes (982):
Aacs, Aamp, Abhd5, Abhd8, Ablim2, Abtb2, Acat1, Acbd3, Acot2, Acot7, Actn4, Acvr2a, Adam15, Adam19, Adam22, Adam23, Adamts18, Adamts8, Adcy3, Adcy5, Adcy8, Adcy9, Adra2a, Adra2c, Adrb1,
Adrm1, Aebp1, Aff4, Agps, Agtpbp1, Ahctf1, Akap9, Akt1, Amigo2, Ammecr1, Amotl2, Ankrd10, Ankrd12, Ankrd13c, Ankrd17, Ankrd9, Anks6, Ap3s1, Arcn1, Arf1, Arhgap24, Arhgap28, Arhgap8, Arih2, Arl4a,
Aspscr1, Asxl1, Atad1, Atf1, Atg4b, Atp10a, Atp13a2, Atp2b1, Atxn1, Atxn2, Atxn2l, Atxn7, Axin2, Azi2, B3galt6, B3gat1, B4galnt1, B4galnt3, B4galt1, B4galt5, B4galt6, Bach2, Bag1, Baiap2l1, Bak1,
Bard1, Basp1, Bcan, Bcl2l11, Bcl7a, Bcor, Bfsp1, Bmp2, Bmp2k, Bmp7, Bmp8a, Bmper, Bnip2, Bnip3l, Bola3, Brd1, Brd4, Brsk1, Brsk2, Brwd1, Btbd3, Btbd9, Btf3l4, C1galt1, C1ql2,
Cabp7, Cacna1h, Cacna2d1, Cacnb2, Cacng2, Cadps, Cadps2, Camk2b, Camk2g, Capn2, Capn7, Casd1, Cask, Casp3, Casq2, Cbl, Cbln1, Cbx3, Cbx7, Ccdc3, Ccne2, Ccnl1, Ccnl2, Cct7, Cd2ap,
Cd47, Cdc14b, Cdc42, Cdc42bpb, Cdc42ep4, Cdc42se1, Cdc50b, Cdca4, Cdh15, Cdh4, Cdk2ap1, Cdk5r1, Cdk5rap2, Cdkn2a, Cdx1, Cebpa, Cebpb, Ch25h, Chchd7, Chd1l, Chml, Chrna7, Cidea, Cited1, Cited4,
Clcf1, Cldn3, Clec11a, Clk4, Clock, Cnksr3, Cnnm1, Cnnm3, Cobll1, Col23a1, Col2a1, Commd3, Comp, Copb1, Coro1c, Cpa2, Cpeb2, Cpne2, Cpne5, Creb1, Creb3l1, Creld2, Crtap, Cry1, Cse1l,
Csf1, Csk, Cst3, Cstf2, Ctbp2, Ctdp1, Ctnnb1, Cttnbp2, Ctxn1, Cul1, Cxxc5, Cyp2s1, Dact1, Dag1, Dbndd2, Ddah1, Ddhd1, Ddx21, Ddx3x, Ddx51, Dedd, Dek, Dennd2c, Dhrs4, Dhx32,
Diablo, Disc1, Dlgap3, Dlk1, Dll1, Dll4, Dmrt1, Dmrta2, Dmtf1, Dmtn, Dnaja2, Dnajc5, Dnm1, Dnmt3b, Dock8, Dok2, Donson, Dpf3, Dpm1, Dppa5a, Drd4, Dtnb, Dusp10, Dusp2, Dusp8,
E2f1, E2f6, Eed, Efna5, Ehmt1, Eif2ak3, Eif4enif1, Eif5, Eif5a2, Elavl2, Elk4, Elovl5, Elovl7, Eml4, Endod1, Eomes, Hlf, Epb41l1, Nbl1, Epc1, Ephb4, Ephx2, Epm2a, Eps15, Ercc5, Espn,
Esx1, Ets1, Evl, Evx1, Exoc8, Exosc2, Exosc8, Ext1, Ext2, Eya3, Faah, Fancm, Fasn, Fblim1, Fbxl14, Fbxl3, Fbxl5, Fbxl7, Fbxo21, Fbxw4, Fcho2, Fchsd2, Fdx1, Fem1b, Fem1c,
Fgf13, Fgf18, Fgf4, Fgf5, Fgf9, Fgfr2, Fgfrl1, Fhod3, Fkbp1a, Fkbp1b, Fkrp, Flt3, Fmnl1, Fmr1, Fndc3a, Fndc4, Foxa1, Foxc1, Foxd1, Foxe1, Foxe3, Foxf2, Foxg1, Foxl2, Foxn2,
Foxo6, Foxq1, Frmd4b, Fscn1, Fst, Fubp1, Fut8, Fzd1, Fzd5, Fzd8, Gabrb3, Gad1, Galnt1, Galnt10, Galnt11, Galnt4, Galr3, Gas1, Gata2, Gba2, Gbx2, Gclm, Gdf3, Gemin7, Gfer,
Git2, Gja1, Gjb2, Gjc1, Glud1, Gmfb, Gnaq, Gnaz, Gnb1, Gng10, Gng12, Golph3, Gorasp2, Gpam, Gpbp1, Gpc3, Gpc4, Gpc5, Gpr150, Gpr176, Gpr26, Gpsm1, Gpx3, Gria4, Grin2d,
Grsf1, Gsc, Gsk3b, Gtf2f2, Hace1, Has3, Hbegf, Hck, Hcrtr1, Heca, Herpud2, Hes6, Hexb, Hey1, Hgfac, Hif1a, Higd1a, Hivep2, Hmgb3, Homer1, Cpd, Homer2, Hoxa13, Hoxb13, Hoxd13, Hoxd9,
Hrk, Hs3st6, Hs6st2, Hsp90aa1, Hspd1, Htatip2, Htr7, Htra1, Htra3, Ica1, Id1, Ifngr2, Ift140, Igfbp3, Igsf11, Igsf21, Ihh, Il17ra, Il6st, Ina, Inhbb, Insl5, Rif1, Insm1, Irx1,
Irx2, Itga6, Itgb1, Itgb5, Itpk1, Itpr2, Itsn2, Jarid2, Josd1, Jph1, Kcna3, Kcna7, Kcnb1, Kcnc1, Kcnc4, Kcnh1, Kcnh2, Kcnmb2, Kcnn2, Kcnq2, Kcns1, Kctd10, Kctd12, Kctd6, Kdelr2,
Khdrbs1, Kif13a, Kif2a, Kifc3, Kit, Klf16, Klf2, Klf3, Klf5, Klhdc8a, Klhl13, Klhl9, Mafa, Kndc1, Kras, Ksr1, Lad1, Lamc1, Lancl3, Lap3, Lats2, Lbr, Lbx1, Ldlrad3, Lef1,
Lefty2, Lemd2, Leng8, Lhfpl2, Lime1, Lims1, Tbx1, Llgl1, Lmnb1, Lmo4, Lmx1a, Lmx1b, Lnpep, Lox, Lpgat1, Lrig1, Lrp11, Lrp1b, Lrpap1, Lrrc14, Lrrc41, Lrrc42, Lrrc47, Lrrc58, Lrrc8c,
Lrrn2, Luc7l2, Lypla1, Mad1l1, Man1a2, Man1c1, Man2a1, Map1lc3a, Map2k1, Map2k4, Map3k14, Map3k2, Map3k5, Map3k6, Map4k4, Map4k5, Mapk14, Mapk6, Mapk8, Mapk9, Ebf3, Marcks, Mark1, Marveld1, Pcm1,
Mcl1, Me2, Mecr, Med25, Mef2a, Megf9, Mesp1, Mfn2, Mgat4b, Mib1, Mid2, Mink1, Mkrn1, Mllt6, Morf4l1, Mpdz, Mpp3, Mrpl9, Msh2, Mtcp1, Mtdh, Mtmr12, Mtmr3, Mxd1, Mxd4,
Mxi1, Mycn, Myo1d, Myo5a, Myod1, Myrip, Naglu, Nanos1, Nap1l4, Nck1, Nckap1, Ncoa5, Ncoa7, Drg1, Ndufa13, Nek7, Nell2, Neo1, Neto1, Nfatc2, Nfatc3, Nrf1, Nfib, Nherf2, Nin,
Nkd1, Nkx2-4, Nkx6-1, Nkx6-2, Nodal, Notch2, Notch4, Npas2, Npr3, Nptxr, Nr2f2, Sf1, Nrip1, Nrp2, Nrxn2, Ntsr2, Nuak1, Nudt4, Nup50, Oas2, Ogt, Olfm1, Olig2, Onecut1, Onecut2,
Onecut3, Oprd1, Ostm1, Oxct1, P2rx4, P4ha2, Pank1, Pard3, Pard6b, Parp12, Pawr, Pax6, Pbx3, Pcbd2, Pccb, Pcdh7, Pcolce2, Pdcd4, Pdcd7, Pde3b, Pde4a, Pde5a, Pde8a, Pdgfa, Pdgfc,
Pdik1l, Pdk1, Pdpn, Pdrg1, Pdss1, Pdzrn3, Pef1, Peg10, Peli2, Per2, Pex6, Pgls, Phc1, Phf13, Phf6, Phlda2, Phlda3, Phldb1, Phtf2, Pitpna, Pkia, Pkn1, Pkn2, Pknox2, Pkp4,
Plau, Plcg1, Plcg2, Plcl2, Pld5, Plekha1, Plekhh2, Plekhj1, Plekho1, Plxna1, Pnrc1, Pofut4, Polg, Polr3e, Pom121, Pop5, Pou2f3, Pou3f2, Pou4f1, Pou5f1, Ppa1, Ppa2, Ppm1a, Ppm1g, Ppm1l,
Ppp1r3f, Ppp1r9a, Ppp2r5e, Ppp3cb, Ppp3cc, Prdm4, Prkaa1, Prkab2, Prkaca, Prkci, Pkd1, Pkd2, Prkg1, Prmt8, Prss12, Ptbp1, Ptbp2, Ptges3, Ptgfrn, Ptma, Ptp4a1, Ptpn11, Ptpra, Pum1, Pum2,
Pura, Rab23, Rab38, Rab3ip, Rabgef1, Rac3, Rad52, Rad54l2, Ralbp1, Ralgds, Ralgps2, Raly, Ran, Ranbp1, Ranbp2, Ranbp9, Rap1gds1, Rasip1, Rassf5, Rbbp7, Rbm14, Rcn1, Rce1, Rdx, Reep1,
Rerg, Ret, Rfxap, Rgs10, Rgs17, Rgs9bp, Rheb, Rhobtb3, Rhof, Rhog, Rhou, Rims2, Ripk1, Rmnd5a, Rnf126, Rnf138, Rnf170, Rnf38, Rpia, Rpl21, Rpl26, Rpl28, Rps8, Rrm2b, Rspo1,
Rspo4, Rybp, Sac3d1, Sall3, Sash1, Satb2, Sav1, Sbk1, Sccpdh, Scmh1, Scrib, Scrt1, Scx, Sec24b, Sec63, Seh1l, Sema6a, Sema7a, Senp6, Sephs1, Serbp1, Sertad4, Sestd1, Setd5, Setd7,
Sfpq, Sfrp1, Sft2d2, Sgpp1, Sh3rf1, She, Sin3a, Sirpa, Sirt1, Six1, Ski, Skil, Slc12a2, Slc1a4, Slc23a2, Slc24a4, Slc25a10, Slc25a13, Slc25a28, Slc25a36, Slc29a4, Slc2a13, Slc30a1, Slc30a4, Slc30a9,
Slc31a2, Slc35a3, Slc35b4, Slc35d3, Slc35h1, Slc38a2, Slc39a10, Slc41a2, Slc5a11, Slc5a6, Slc6a6, Slc6a7, Slc7a3, Slc9a2, Slco2a1, Slitrk5, Slk, Slmap, Sltm, Smad1, Smad2, Smad5, Smad7, Smarca2, Sms,
Snapc2, Snta1, Sntb1, Sntb2, Snx13, Snx24, Socs2, Sorcs3, Sox11, Sox12, Sox21, Sox30, Sox4, Sp8, Sp9, Spag9, Spats2, Spred1, Spry1, Spry2, Srebf2, Srf, Srpk1, Srrm1, Ssbp3,
Ssr1, St3gal2, St6galnac2, Stac, Stk35, Stk38l, Stmn1, Stmn2, Strap, Sulf2, Sumo3, Syf2, Sypl2, Syt14, Syt2, Taf5, Tanc1, Tank, Tbc1d10a, Tbc1d13, Tbc1d9, Tbl1xr1, Tbrg1, Tbx3, Tcea3,
Tcerg1l, Tcf15, Tcf3, Tdrd3, Tesc, Tex264, Tgfbr1, Tgm3, Tgoln2, Thbs2, Timd4, Timp2, Tle1, Tm2d3, Tm9sf1, Tmbim1, Tmed2, Tmem123, Tmem132d, Tmem42, Tmem64, Tmem65, Tmem9b, Tnpo1, Tollip,
Tomm40l, Top2b, Topors, Trh, Trib2, Trim24, Trim28, Trim36, Trim39, Trim44, Trim8, Tspan14, Tspan2, Tspan9, Ttk, Tusc1, Txndc5, Txnrd3, Tyro3, Ubap2l, Ubc, Ube2d1, Ube2e3, Ube2f, Ube2i,
Ube2j1, Ube2n, Ube2o, Ube2q2, Ube2v2, Ube3a, Ube3c, Uba52, Ubqln1, Uck2, Uhrf2, Ulk2, Unc5b, Unc5c, Uncx, Upf1, Uros, Usp10, Usp13, Usp15, Usp25, Usp28, Usp3, Utf1, Vamp3,
Vangl1, Vat1, Vav2, Vav3, Vegfb, Vps13a, Vps37a, Vps54, Vwa2, Wac, Wasl, Wdfy3, Wdr1, Wdr47, Wee1, Whrn, Wipi2, Wnt1, Wnt4, Wnt6, Wrnip1, Wsb2, Wtip, Wwc2, Xbp1,
Xkr4, Xpo6, Xrn2, Yaf2, Yars2, Ybx2, Yeats2, Ylpm1, Ypel5, Yrdc, Ythdf1, Ythdf2, Ywhag, Ywhaz, Yy1, Zbtb1, Zbtb17, Zbtb37, Zcchc14, Zcrb1, Zdhhc2, Zdhhc20, Zfp36l1, Zfp36l2, Zfx,
Zhx3, Zmynd19, Znrf2, Zswim5, Zxdc

Study: PMID:18467660
